Organism: Schizosaccharomyces pombe
Source: Gene Ontology annotations
Aspect: biological process
Evidence codes: EXP inferred from experiment; IBA biological aspect of ancestor; IC inferred by curator; IDA direct assay; IEA electronic annotation; IGI genetic interaction; IMP mutant phenotype

Genes annotated directly (21):
- acp1 (F-actin-capping protein alpha subunit): involved in, IGI with rng2 PMID:16866873; IGI with cdc4 PMID:16866873
- acp2 (F-actin-capping protein beta subunit acp2): involved in, IGI with rng2 PMID:16866873; IGI with cdc4 PMID:16866873
- act1 (actin): involved in, IC
- adf1 (cofilin): involved in, IMP PMID:16467379; IDA PMID:22024167
- cdc12 (cytokinetic formin Cdc12): involved in, IMP PMID:12214236; IMP PMID:24115772; IMP PMID:24127216; IMP (has input PR:000037081; occurs in actomyosin contractile ring) PMID:24954052; 3 more
- cdc15 (F-BAR domain protein Cdc15): involved in, IGI with mid1 PMID:16687577; IMP PMID:19139265; IMP PMID:24127216; IGI with imp2 PMID:25428987; 5 more
- cdc3 (profilin): involved in, IMP PMID:12214236; IGI with act1 PMID:8207058; IMP PMID:8207058; IMP PMID:8834798
- cdc4 (myosin II light chain cdc4): involved in, IMP PMID:7622565; IMP PMID:8834798; IMP PMID:9105045; IBA; 1 more
- cdc8 (tropomyosin): involved in, EXP PMID:19244341
- efr3 (protein efr3): involved in, IMP PMID:28784611
- fic1 (contractile ring-membrane anchor Fic1): involved in, IMP PMID:19139265
- for3 (formin For3): involved in, IGI with cdc12 PMID:24127216; EXP PMID:32915139; IBA
- hob3 (BAR adaptor protein Hob3): involved in, IMP PMID:17363901
- imp2 (F-BAR domain protein Imp2): involved in, IMP PMID:19139265; EXP PMID:34402513; IEA
- mid1 (anillin-related medial ring protein Mid1): involved in, IMP PMID:15184401; IGI with cdc15 PMID:16687577; EXP (happens during mitotic prometaphase) PMID:19075108; IMP PMID:9852154
- myo2 (myosin II heavy chain myo2): involved in, IMP PMID:10769212; IMP PMID:15184401; IMP PMID:34613787; IEA
- myp2 (Myo3-like myosin II heavy chain myp2): involved in, IGI with myo2 PMID:10769212; IMP (happens during cellular hyperosmotic salinity response) PMID:30928696; IMP PMID:34613787; IEA
- naa25 (NatB N-acetyltransferase complex regulatory subunit Naa25): involved in, IMP PMID:20807799
- pxl1 (paxillin-like protein Pxl1): involved in, IGI with cdc12 PMID:18256290
- rng2 (IQ motif containing GTPase activating protein): involved in, IMP PMID:21376595; IMP PMID:21422229; EXP PMID:33131769; IMP PMID:38041816; 2 more
- wsp1 (actin assembly factor): involved in, IMP PMID:12214236

GO term: mitotic actomyosin contractile ring assembly
Any actomyosin contractile ring assembly that is involved in mitotic cytokinesis.
Identifier: GO:1903475
Synonyms: actomyosin contractile ring assembly involved in cytokinesis after mitosis; contractile ring assembly involved in mitotic cytokinesis; cytokinesis, actomyosin contractile ring assembly involved in mitotic cytokinesis
Parent terms: is a actomyosin contractile ring assembly; is a assembly of actomyosin apparatus involved in mitotic cytokinesis
Child terms with annotated genes: mitotic actomyosin contractile ring assembly actin filament organization (1)
